Transcription factor: ZNF628 (zinc finger protein 628)
Species: Homo sapiens
Database: ChEA3 tissue library, cervix
Content: genes co-expressed with the factor in samples of this tissue

Co-expressed genes (300):
NR2F6, ARHGDIA, MAP1S, AMH, REXO1, NR1H2, SLC25A22, FAM174C, SCAF1, CDR2L, ZNF296, MAP2K7, ERF, DDX54, DCAF15, RAVER1, CTU1, TLX3, RNF126, CDC34, TEAD4, SAP25, FSCN1, U2AF2, DOHH,
IRF2BP1, STRN4, SLC2A4RG, ZNF653, TMUB1, PTBP1, TRIP6, MIF, ABCD1, CPTP, ZNF598, TRABD, NACC1, SOX18, CSNK1G2, AKT1S1, ATG4D, KLF16, CBX8, RAB11B, MNX1, CBX4, FBRSL1, ATP6V0C, ZNF579,
PEX14, DRD4, ZNRF2P1, SF3A2, ADAT3, PEMT, MRPL4, AC112497.1, ZNF787, RP11-80H5.5, MED25, ADM5, PLPPR2, NSMF, PRR12, SNRNP70, IRX3, TESK1, FKBP8, PWWP2B, UBALD1, ZNF282, NCLN, DVL1, ADAMTSL5,
CACTIN, METTL26, B4GALT2, RTN4R, SELENOO, SCYL1, HSPBP1, NICOL1, MRPS34, WBP2, BICRA, PRR7, PTPN23, ZIC2, ZNF837, MRPL38, SSBP4, GMEB2, NOC4L, MAP3K10, CCNO, CCDC124, MLF2, SLC25A39, GJD3,
CASKIN2, DDA1, CDC42EP1, RNF44, TMEM259, PCGF2, SH2B2, TSR3, SIX2, SAMD1, OTX1, RP11-540D14.8, EFNA2, ZNF777, POLR2L, RAB40C, TNK1, COPE, SOX12, MPND, MBD6, C6orf136, RPUSD1, SETD1A, MSLNL,
CCDC102A, FAM222A, USF2, RASSF7, CBX2, GNG13, CCDC61, TMEM160, EMC6, ALKBH7, NFKBIL1, MCAT, BORCS6, ATN1, PFN1, TTLL12, OGFR, CAMSAP3, DNAAF5, STRA13, ZBTB7B, CHERP, IMPDH1, AXIN1, SDF2L1,
WDR18, UBE2M, KHSRP, PPAN, EMD, PDF, CLTB, ZNF865, BARX1, SNAPC2, GALR2, HYAL3, MRPL12, ZYX, FBXL15, INO80E, VPS37C, GRIN2D, CCDC107, BTBD2, POMGNT2, XAB2, PNPLA2, REPIN1, ISL2,
MLST8, RAB5C, PDE6G, RTL8A, TCF3, PRR14, UBE2O, AC005077.14, DUSP8, HEY2, FOXO6, SCAND1, JOSD2, MRPS12, DOT1L, FBRS, RTN4RL2, CDKN2A, RHBDL1, SGTA, PELP1, POLDIP3, PYCR1, CAPN15, CYB5R3,
CARM1, SPATC1L, PIK3R2, CHLSN, FBXL16, PRMT1, GADD45GIP1, AGAP3, POLR2E, ZGLP1, SACK1H, CTXN1, CLPTM1, EXOSC4, IRS2, CCDC137, FIZ1, ZC3H3, RARA, CYBA, FBXL14, RANBP3, PAK4, EPOP, SAC3D1,
GUK1, B4GALT3, ANO8, RP1-169K13.3, UNC119, SAPCD2, BAX, C1QTNF12, RBM42, RAB35, INPP5E, GET3, BGLAP, MPV17L2, TSPO, SLC25A6, SRRT, ORAI1, KCNK7, TRAF7, DCXR, PUF60, ENDOG, GRIN1, ENTREP3,
LY6E, HSPB1, GRINA, SLC10A3, GAS2L1, RTL8C, PTOV1, ARRDC2, BCL2L12, GJC2, AC129492.1, SIRT6, ZC3H18, UBQLN4P1, ZNF213, PPAN-P2RY11, MRPL41, MRPL23, SDF4, ALG3, UNK, TSC22D4, MIER2, HCFC1, TRIM28,
MAPK7, UBTF, RPS15, IDH3G, ABHD8, HIC2, DUSP9, TMEM132A, KREMEN2, P2RY11, ANKRD13B, BBLN, CHKB-CPT1B, AUP1, PIP5K1C, CDIP1, CPLX1, CRTC2, CTU2, LLNLR-304A6.2, TRADD, RP11-5A19.5, INTS15, CEP131, SPACDR
